Organism: Drosophila melanogaster
Source: FlyEnrichr library GO Biological Process GeneRIF Predicted zscore
Set type: genes predicted for the term from their co-expression with genes already linked to it

Genes (23):
- Prp19 (Pre-RNA processing factor 19)
- atms (antimeros)
- pch2 (pachytene checkpoint 2)
- DCTN2-p50 (Dynactin 2, p50 subunit)
- HDAC1 (Histone deacetylase 1)
- thoc5 (thoc5)
- Gen (XPG-like endonuclease)
- Gcn5 (Gcn5 acetyltransferase)
- Uba2 (Ubiquitin-like activating enzyme 2)
- YL-1 (YL-1)
- hyx (hyrax)
- IntS14 (Integrator 14)
- HDAC3 (Histone deacetylase 3)
- pnut (peanut)
- U2af50 (U2 small nuclear riboprotein auxiliary factor 50)
- CSN6 (COP9 signalosome subunit 6)
- tsr (twinstar)
- Sce (Sex combs extra)
- Su(var)205 (Suppressor of variegation 205)
- boca (boca)
- asun (asunder)
- Ada3 (transcriptional Adaptor 3)
- Bub3 (Bub3)

Set: polyphosphate catabolic process (GO:0006798)
